Disease: Asthma
Species: Homo sapiens
Database: DisGeNET, curated associations
UMLS: C0004096
Class: Disease or Syndrome

Associated genes (80):
- IL5 (interleukin 5): score 0.70; CTD; 2 papers
- IL13 (interleukin 13): score 0.70; CTD; 1 papers
- CCL11 (C-C motif chemokine ligand 11): score 0.70; CTD; 0 papers
- TGFB1 (transforming growth factor beta 1): score 0.70; CTD; 2 papers
- TBX21 (T-box transcription factor 21): score 0.70; CTD; 1 papers
- ICAM1 (intercellular adhesion molecule 1): score 0.60; CTD; 2 papers
- IL4 (interleukin 4): score 0.60; CTD; 1 papers
- IL6 (interleukin 6): score 0.60; CTD; 1 papers
- MMP9 (matrix metallopeptidase 9): score 0.60; CTD; 2 papers
- NOS2 (nitric oxide synthase 2): score 0.60; CTD; 1 papers
- CCL2 (C-C motif chemokine ligand 2): score 0.60; CTD; 1 papers
- CCL5 (C-C motif chemokine ligand 5): score 0.60; CTD; 1 papers
- ADRB2 (adrenoceptor beta 2): score 0.50; CTD; 0 papers
- ALOX5 (arachidonate 5-lipoxygenase): score 0.50; CTD; 0 papers
- HLA-DQB1 (major histocompatibility complex, class II, DQ beta 1): score 0.50; CTD; 1 papers
- HLA-DRB1 (major histocompatibility complex, class II, DR beta 1): score 0.50; CTD; 1 papers
- HLA-G (major histocompatibility complex, class I, G): score 0.50; CTD; 0 papers
- TNF (tumor necrosis factor): score 0.50; CTD; 5 papers
- IL33R (interleukin 33 receptor): score 0.50; CTD; 5 papers
- GSDMB (gasdermin B): score 0.50; CTD; 1 papers
- TSLP (thymic stromal lymphopoietin): score 0.50; CTD; 1 papers
- IL33 (interleukin 33): score 0.50; CTD; 5 papers
- ORMDL3 (ORMDL sphingolipid biosynthesis regulator 3): score 0.50; CTD; 2 papers
- SCGB3A2 (secretoglobin family 3A member 2): score 0.50; CTD; 0 papers
- HLA-DQA1 (major histocompatibility complex, class II, DQ alpha 1): score 0.49; CTD; 1 papers
- IL6R (interleukin 6 receptor): score 0.49; CTD; 1 papers
- RAD50 (RAD50 double strand break repair protein): score 0.48; CTD; 1 papers
- PDE4D (phosphodiesterase 4D): score 0.47; CTD; 2 papers
- HNMT (histamine N-methyltransferase): score 0.46; CTD; 1 papers
- IKZF3 (IKAROS family zinc finger 3): score 0.46; CTD; 1 papers
- CDHR3 (cadherin related family member 3): score 0.45; CTD; 1 papers
- KIF3A (kinesin family member 3A): score 0.44; CTD; 1 papers
- MUC7 (mucin 7, secreted): score 0.43; CTD; 0 papers
- PLA2G7 (phospholipase A2 group VII): score 0.43; CTD; 1 papers
- PYHIN1 (pyrin and HIN domain family member 1): score 0.43; CTD; 1 papers
- DNAH5 (dynein axonemal heavy chain 5): score 0.42; CTD; 1 papers
- TNIP1 (TNFAIP3 interacting protein 1): score 0.41; CTD; 1 papers
- WDR36 (WD repeat domain 36): score 0.41; CTD; 1 papers
- PARP1 (poly(ADP-ribose) polymerase 1): score 0.40; CTD; 1 papers
- ARG1 (arginase 1): score 0.40; CTD; 2 papers
- CAT (catalase): score 0.40; CTD; 1 papers
- CD14 (CD14 molecule): score 0.40; CTD; 1 papers
- EDN1 (endothelin 1): score 0.40; CTD; 1 papers
- GSTM1 (glutathione S-transferase mu 1): score 0.40; CTD; 2 papers
- GSTP1 (glutathione S-transferase pi 1): score 0.40; CTD; 4 papers
- HLA-DPB1 (major histocompatibility complex, class II, DP beta 1): score 0.40; CTD; 2 papers
- TNC (tenascin C): score 0.40; CTD; 1 papers
- IL1B (interleukin 1 beta): score 0.40; CTD; 1 papers
- IL1RN (interleukin 1 receptor antagonist): score 0.40; CTD; 1 papers
- RNASE3 (ribonuclease A family member 3): score 0.40; CTD; 3 papers
- VEGFA (vascular endothelial growth factor A): score 0.40; CTD; 3 papers
- PTGDR2 (prostaglandin D2 receptor 2): score 0.40; CTD; 1 papers
- NPSR1 (neuropeptide S receptor 1): score 0.40; CTD; 3 papers
- ARG2 (arginase 2): score 0.39; CTD; 1 papers
- AREG (amphiregulin): score 0.38; CTD; 1 papers
- NQO1 (NAD(P)H quinone dehydrogenase 1): score 0.37; CTD; 1 papers
- MMP1 (matrix metallopeptidase 1): score 0.37; CTD; 1 papers
- ALDH2 (aldehyde dehydrogenase 2 family member): score 0.36; CTD; 2 papers
- SOD1 (superoxide dismutase 1): score 0.36; CTD; 1 papers
- CTNNA3 (catenin alpha 3): score 0.36; CTD; 1 papers
- BCL2 (BCL2 apoptosis regulator): score 0.35; CTD; 1 papers
- HMOX1 (heme oxygenase 1): score 0.34; CTD; 1 papers
- PLAU (plasminogen activator, urokinase): score 0.34; CTD; 1 papers
- TRPA1 (transient receptor potential cation channel subfamily A member 1): score 0.34; CTD; 1 papers
- NPY (neuropeptide Y): score 0.33; CTD; 1 papers
- PTEN (phosphatase and tensin homolog): score 0.33; CTD; 1 papers
- IFNL3 (interferon lambda 3): score 0.33; CTD; 1 papers
- MMP10 (matrix metallopeptidase 10): score 0.32; CTD; 1 papers
- ADCY2 (adenylate cyclase 2): score 0.31; CTD; 1 papers
- ADCYAP1R1 (ADCYAP receptor type I): score 0.31; CTD; 1 papers
- BGLAP (bone gamma-carboxyglutamate protein): score 0.31; CTD; 1 papers
- MYB (MYB proto-oncogene, transcription factor): score 0.31; CTD; 1 papers
- SPRR2B (small proline rich protein 2B): score 0.31; CTD; 1 papers
- TIMP3 (TIMP metallopeptidase inhibitor 3): score 0.31; CTD; 1 papers
- DNMT1 (DNA methyltransferase 1): score 0.30; CTD; 1 papers
- HSD11B2 (hydroxysteroid 11-beta dehydrogenase 2): score 0.30; CTD; 1 papers
- KRT19 (keratin 19): score 0.30; CTD; 1 papers
- PDE4B (phosphodiesterase 4B): score 0.30; CTD; 1 papers
- PPP2CA (protein phosphatase 2 catalytic subunit alpha): score 0.30; CTD; 1 papers
- CXCL14 (C-X-C motif chemokine ligand 14): score 0.30; CTD; 1 papers
